Narrow palm
Homo sapiens, DisGeNET, all sources

UMLS: C1857632
Class: Finding

Score 0.1 to 0.3 (17):
SNHG14, NDN, SMS, SNRPN, MKRN3, HERC2, MKRN3-AS1, NPAP1, AUTS2, MAGEL2, UBE3B, PWAR1, VPS13B, KANSL1, SNORD115-1, PWRN1, SNORD116-1
